Gene set: ZNF503-AS2
Species: Homo sapiens
Database: Enrichr library lncHUB lncRNA Co-Expression
Set type: genes whose expression correlates most with the named gene across public RNA-seq samples
Resource: https://amp.pharm.mssm.edu/lnchub/

Genes (100):
ZNF777, PNOC, NR2F6, TIGD5, PRR7, RPS27A, LRRTM1, MUC16, ZNF837, ISYNA1, CTXN1, DOK7, VDAC2, COX5B, KLK7, WNT10A, AGBL5, DOK5, KLHL14, TMEM238, ZC3H3, NDUFS8, LPAR3, MED25, RPS10-NUDT3,
MOSPD3, IER5L, RPP38, MRPL3, TMEM223, HOXD3, KCNK15, DYRK1B, GPR39, THAP8, MEIS1, IRF2BPL, C8orf82, ZBTB45, TMEM179B, LYPD6B, ZNF503, FOLR1, SOX17, ERI3, CTU1, RPS10, ZNF771, ZNF579, LIPT2,
NPR1, PARS2, HIGD2A, CATSPERH, MAF1, WT1, BBLN, HSF1, HOXD4, ZNF628, KLK8, PGLS, HOXC4, OST4, ZNF414, FGF18, PPP1R16A, RFX1, SPON1, ADRA2C, RNF5, SIX5, TIMMDC1, PTGS1, ZNF467,
CLDN3, RBM38, OTUB1, SAMD10, GARIN5A, PTRHD1, ATP6V1B1, BANF1, LEMD1, BCAM, EMX2, TATDN1, NUAK2, F8A2, ZFP92, LYPD1, ZFPL1, RPL18A, FAM90A1, C20orf204, ERF, PRKCI, ZNF580, SOX12, DNAJC30
